GO term: MIS12/MIND type complex
Species: Dictyostelium discoideum
Database: Gene Ontology annotations
Description: A multiprotein kinetochore subcomplex that binds to centromeric chromatin and forms part of the outer kinetochore. It helps to recruit outer kinetochore subunits that will bind to microtubules. In humans, it consists of MIS12, DSN1, NSL1 and PMF1.
Identifier: GO:0000444
Synonyms: MIND complex
Parent terms: is a outer kinetochore
Aspect: cellular component
Evidence codes: IBA biological aspect of ancestor; IEA electronic annotation

Genes annotated directly (2):
- DDB_G0279531 (hypothetical protein): part of, IEA; IBA
- DDB_G0284147 (hypothetical protein): part of, IBA
